Organism: Homo sapiens
Source: Harmonizome dataset HMDB Metabolites of Enzymes
Set type: metabolite
Association: protein-metabolite associations by manual literature curation
Measurement: association by literature curation

Genes (39):
- B3GALT5 (beta-1,3-galactosyltransferase 5)
- B3GNT5 (UDP-GlcNAc:betaGal beta-1,3-N-acetylglucosaminyltransferase 5)
- CD1A (CD1a molecule)
- CD1B (CD1b molecule)
- CD1C (CD1c molecule)
- CD1D (CD1d molecule)
- CD1E (CD1e molecule)
- CPTP (ceramide-1-phosphate transfer protein)
- GBA2 (glucosylceramidase beta 2)
- GBGT1 (globoside alpha-1,3-N-acetylgalactosaminyltransferase 1 (FORS blood group))
- GLTP (glycolipid transfer protein)
- GLTPD2 (glycolipid transfer protein domain containing 2)
- GM2A (ganglioside GM2 activator)
- GPAA1 (glycosylphosphatidylinositol anchor attachment 1)
- LBP (lipopolysaccharide binding protein)
- NPC2 (NPC intracellular cholesterol transporter 2)
- PIGA (phosphatidylinositol glycan anchor biosynthesis class A)
- PIGB (phosphatidylinositol glycan anchor biosynthesis class B)
- PIGC (phosphatidylinositol glycan anchor biosynthesis class C)
- PIGF (phosphatidylinositol glycan anchor biosynthesis class F)
- PIGG (phosphatidylinositol glycan anchor biosynthesis class G (EMM blood group))
- PIGH (phosphatidylinositol glycan anchor biosynthesis class H)
- PIGK (phosphatidylinositol glycan anchor biosynthesis class K)
- PIGL (phosphatidylinositol glycan anchor biosynthesis class L)
- PIGM (phosphatidylinositol glycan anchor biosynthesis class M)
- PIGN (phosphatidylinositol glycan anchor biosynthesis class N)
- PIGO (phosphatidylinositol glycan anchor biosynthesis class O)
- PIGP (phosphatidylinositol glycan anchor biosynthesis class P)
- PIGQ (phosphatidylinositol glycan anchor biosynthesis class Q)
- PIGS (phosphatidylinositol glycan anchor biosynthesis class S)
- PIGT (phosphatidylinositol glycan anchor biosynthesis class T)
- PIGU (phosphatidylinositol glycan anchor biosynthesis class U)
- PIGV (phosphatidylinositol glycan anchor biosynthesis class V)
- PIGW (phosphatidylinositol glycan anchor biosynthesis class W)
- PIGX (phosphatidylinositol glycan anchor biosynthesis class X)
- PIGY (phosphatidylinositol glycan anchor biosynthesis class Y)
- PIGZ (phosphatidylinositol glycan anchor biosynthesis class Z (Gwada blood group))
- PLEKHA8 (pleckstrin homology domain containing A8)
- PLEKHA8P1 (pleckstrin homology domain containing A8 pseudogene 1)

Gene set: Ganglioside GD3 (d18:1/14:0)
Link: http://www.hmdb.ca/metabolites/HMDB11871
